# Ganglioside GT3 (d18:1/22:0)

Organism: Homo sapiens
Source: Harmonizome dataset HMDB Metabolites of Enzymes
Set type: metabolite
Association: protein-metabolite associations by manual literature curation
Measurement: association by literature curation

Genes (39):
- PIGP (phosphatidylinositol glycan anchor biosynthesis class P)
- PIGL (phosphatidylinositol glycan anchor biosynthesis class L)
- PIGY (phosphatidylinositol glycan anchor biosynthesis class Y)
- B3GALT5 (beta-1,3-galactosyltransferase 5)
- PIGK (phosphatidylinositol glycan anchor biosynthesis class K)
- PIGC (phosphatidylinositol glycan anchor biosynthesis class C)
- PIGV (phosphatidylinositol glycan anchor biosynthesis class V)
- PIGG (phosphatidylinositol glycan anchor biosynthesis class G (EMM blood group))
- GBA2 (glucosylceramidase beta 2)
- PIGZ (phosphatidylinositol glycan anchor biosynthesis class Z (Gwada blood group))
- GLTPD2 (glycolipid transfer protein domain containing 2)
- PIGB (phosphatidylinositol glycan anchor biosynthesis class B)
- CD1D (CD1d molecule)
- PIGW (phosphatidylinositol glycan anchor biosynthesis class W)
- PLEKHA8 (pleckstrin homology domain containing A8)
- PIGH (phosphatidylinositol glycan anchor biosynthesis class H)
- GM2A (ganglioside GM2 activator)
- CD1B (CD1b molecule)
- PIGM (phosphatidylinositol glycan anchor biosynthesis class M)
- PIGS (phosphatidylinositol glycan anchor biosynthesis class S)
- PIGN (phosphatidylinositol glycan anchor biosynthesis class N)
- PIGT (phosphatidylinositol glycan anchor biosynthesis class T)
- GBGT1 (globoside alpha-1,3-N-acetylgalactosaminyltransferase 1 (FORS blood group))
- CPTP (ceramide-1-phosphate transfer protein)
- GLTP (glycolipid transfer protein)
- CD1A (CD1a molecule)
- PIGF (phosphatidylinositol glycan anchor biosynthesis class F)
- CD1E (CD1e molecule)
- CD1C (CD1c molecule)
- PIGO (phosphatidylinositol glycan anchor biosynthesis class O)
- LBP (lipopolysaccharide binding protein)
- PIGU (phosphatidylinositol glycan anchor biosynthesis class U)
- NPC2 (NPC intracellular cholesterol transporter 2)
- PIGX (phosphatidylinositol glycan anchor biosynthesis class X)
- PIGA (phosphatidylinositol glycan anchor biosynthesis class A)
- GPAA1 (glycosylphosphatidylinositol anchor attachment 1)
- PIGQ (phosphatidylinositol glycan anchor biosynthesis class Q)
- B3GNT5 (UDP-GlcNAc:betaGal beta-1,3-N-acetylglucosaminyltransferase 5)
- PLEKHA8P1 (pleckstrin homology domain containing A8 pseudogene 1)

Link: http://www.hmdb.ca/metabolites/HMDB12074
